Transcription factor: TFDP2 (transcription factor Dp-2)
Species: Homo sapiens
Database: ChEA3 tissue library, prostate
Content: genes co-expressed with the factor in samples of this tissue

Co-expressed genes (300):
TMEM192, GABPB2, GK5, PGPEP1, GTF2IRD2, EEF2K, ZNF445, ZNF506, PPM1K, ZNF793, CBFA2T2, TNRC6B, ZFP14, HOOK3, FBXL20, LRCH3, TAF8, ZNF70, ARID1B, OPHN1, FAM227A, LPP, HIF3A, GTF2IRD2B, PARD3B,
ZNF431, MAVS, SLC35E3, GRK3, CCDC125, RSPH3, ZNF587, ZNF320, ZNF554, CHST12, FAM221A, ICA1L, ZNF483, MAGI2, HEMK1, REV3L, NWD1, NPHP3, ZNF814, FAM241A, OPA3, SSBP2, SORBS2, RPL32P3, C3orf70,
MPDZ, ZNF875, PEX26, GPR155, SLC27A1, CFLAR, ZBTB20, TRANK1, PLEKHA5, ZNF382, GPRASP1, TRIM56, ZNF562, ZNF493, PDZRN3, PHC3, PXMP4, CEP68, SMAD2, ORC4, GARRE1, HLA-DQA1, LONRF2, SYNPO2, RP11-124L9.2,
MBD5, CARD8, SMARCA2, SCN7A, MPV17L, MYLK, KIR3DX1, ZKSCAN1, RPS6KA5, WTIP, BLTP1, POLR2J3, CA5A, SYNE1, SFT2D2, SCAND2P, ANKRD44, CRYBB2P1, ABCC9, CDKL5, RREB1, USF3, TCTN1, ITGA1, HERC2P5,
ARHGEF37, ATXN3, METTL21A, SLC8A1, HERC2P8, IRGQ, COL28A1, N4BP2L2, TSLIG3C, CACNA1A, GPM6B, ARL10, ZNF704, PPARA, RILPL2, UBAP1L, ZNF891, VMAC, PBX1, RPAP2, ACOT11, NOPCHAP1, NHSL2, APOL4, CSPG4P12,
ZNF264, CGNL1, CNKSR3, DMAC2L, ZNF383, ZNF268, PPP1R12B, ACACB, WDPCP, LAIR1, STARD9, ENOSF1, MDM4, TNS1, ZNF333, ADCY2, SLC60A2, C4orf36, ZNF844, ABI2, ASTN2, DNAL1, RP11-10O17.1, CYP4V2, C15orf40,
KANSL1L, ZNF665, CHD6, CREBRF, LRRC57, AL136097.1, NANOG, IKZF3, ZNF347, ZNF69, TCAF2, ADAM22, ZNF8, LSAMP, ACVR2B, KLHL6, PTCH1, ZNF611, PCDH10, SENP6, MIPOL1, SPDYE16, FGF13, RABL2A, AAK1,
AGO3, C2CD3, KLRD1, MTO1, GATAD1, PTGIS, PREX2, UBN2, HYKK, TSHZ2, MRTFB, CATSPERG, ZC3H6, ZNF280D, NKTR, MTRFR, HINFP, ZNF83, ATP9B, DDX17, MED28, MORC4, PCBD2, KPNA5, CPED1,
CLN5, RBM47, TTLL3, ZNF26, GOLGA2P5, INTU, SLC27A5, CYB5R5, SHPRH, C3orf62, ZNF713, TLCD2, NIBAN3, PLEKHM3, FARP1, ALG11, SETBP1, BAZ2B, TMEM45A, CATSPER2, MAPK10, NFIA, OGG1, SLC25A16, ZNF850,
SETDB2, ZNF667, PARP15, PSD4, ITIH5, KCNMB1, FRK, FAT4, DMD, UNC80, VPS53, TCF7, MECP2, MAML3, RNF150, CEP43, ACAP1, SYT17, ABCA8, LARGE1, STAG3L3, COL14A1, ORAI2, PSMG4, CCDC122,
PDE5A, TMEM212, C2orf81, TRMT9B, C5AR2, RP11-307A17.2, FSIP2, AC073333.1, GARNL3, PCSK7, ZNF141, PHYKPL, LONP2, SATB1, ABRAXAS1, ARL17B, ZNF429, RBMS3, IGF1, CD302, ZBTB25, MYO9A, ZNF519, GYG2P1, ZC3H11D,
SNED1, MLLT6, COL4A4, NEDD4, SSTR2, ATXN1, GPALPP1, ZSCAN30, MYO1F, BOC, INSR, ZNF552, ABCA6, PCDHA4, DPY19L3, TRMT10B, KIF13B, PCDHGA6, BLOC1S6, TEX9, WDR31, ASB3, TBCK, ZNF708, L3MBTL1
